Lymphoma_Martinez03_15genes_MCL
Homo sapiens, GeneSigDB

Figure 3a  Gene expression signature for mutated MCL cases (A)

Tissue: Lymphoma
Study organism: Human
Platform: Custom cDNA Array
Source paper: PMID 14678979, figure3a1

Genes (12):
cases MATR3 ROCK1 SMARCA5 DNAJC8 FNTA MFAP1 CDC14A (A) RPA1 DLX4 EGR2
